Organism: Rattus norvegicus
Source: Gene Ontology annotations
Aspect: biological process
Evidence codes: IBA biological aspect of ancestor; IDA direct assay; IEA electronic annotation; IMP mutant phenotype; ISO sequence orthology

Genes annotated directly (7):
- Plcb2 (phospholipase C, beta 2): involved in, IDA PMID:9860142; IMP PMID:9860142
- Gnat1 (G protein subunit alpha transducin 1): involved in, IDA PMID:7596440
- Ca6 (carbonic anhydrase 6): involved in, IEA; ISO
- Tas2r108 (taste receptor, type 2, member 108): involved in, IEA; IBA; ISO
- Tas2r134 (taste receptor, type 2, member 134): acts upstream of or within, IDA PMID:15886333 | involved in, IBA
- Tas2r138 (taste receptor, type 2, member 138): involved in, IEA; IBA; ISO
- Gnat2 (G protein subunit alpha transducin 2): involved in, IDA PMID:12917372; IBA

Genes annotated directly: involved in, ISO (8):
Tas2r106, Rtp4, Cyss, Andpro, Pip, Azgp1, Lpo, Pigr

Genes annotated directly: involved in, IBA; ISO (6):
Rtp3, Tas2r139, Tas2r121, Tas2r119, Tas2r116, Tas2r136

Genes annotated directly: involved in, IEA (6):
LOC147995099, Tas2r104, Tas2r105, Tas2r107, Tas2r114, Tas2r13

Genes annotated directly: involved in, IBA; IEA; ISO (4):
- Tas2r118 (taste receptor, type 2, member 118)
- Tas2r130 (taste receptor, type 2, member 130)
- Tas2r137 (taste receptor, type 2, member 137)
- Tas2r144 (taste receptor, type 2, member 144)

Genes annotated directly: involved in, IBA (16):
- Tas2r110 (taste receptor, type 2, member 110)
- Tas2r102 (taste receptor, type 2, member 102)
- Tas2r129 (taste receptor, type 2, member 129)
- Tas2r7l (taste receptor type 2 member 7-like)
- Tas2r109 (taste receptor, type 2, member 109)
- Tas2r117 (taste receptor, type 2, member 117)
- Rtp1 (receptor (chemosensory) transporter protein 1)
- Tas2r113 (taste receptor, type 2, member 113)
- Tas2r125 (taste receptor, type 2, member 125)
- Tas2r120 (taste receptor, type 2, member 120)
- Tas2r140 (taste receptor, type 2, member 140)
- Tas2r123 (taste receptor, type 2, member 123)
- Tas2r124 (taste receptor, type 2, member 124)
- Tas2r103 (taste receptor, type 2, member 103)
- Tas2r143 (taste receptor, type 2, member 143)
- Rtp2 (receptor (chemosensory) transporter protein 2)

Shown not to apply (3):
- Tas2r126 (taste receptor, type 2, member 126): involved in, ISO
- Tas2r131 (taste receptor, type 2, member 131): involved in, ISO
- Tas2r135 (taste receptor, type 2, member 135): involved in, ISO

GO term: detection of chemical stimulus involved in sensory perception of bitter taste
The series of events required for a bitter taste stimulus to be received and converted to a molecular signal.
Identifier: GO:0001580
Synonyms: bitter taste detection; perception of bitter taste, detection of chemical stimulus; perception of bitter taste, sensory transduction of chemical stimulus; sensory detection of bitter taste; sensory detection of chemical stimulus during perception of bitter taste; sensory transduction of bitter taste
Parent terms: is a detection of chemical stimulus involved in sensory perception of taste; part of sensory perception of bitter taste
